Rhinitis, Allergic, Perennial
Homo sapiens, Harmonizome dataset HuGE Navigator Gene-Phenotype Associations

Set type: phenotype
Association: gene-phenotype associations by automated GWAS curation
Measurement: genetic association by text-mining

Genes (92):
- IL17F (interleukin 17F)
- CYP2D6 (cytochrome P450 family 2 subfamily D member 6 (gene/pseudogene))
- HAVCR1 (hepatitis A virus cellular receptor 1)
- TNF (tumor necrosis factor)
- IRAK4 (interleukin 1 receptor associated kinase 4)
- IL18 (interleukin 18)
- CYP2C9 (cytochrome P450 family 2 subfamily C member 9)
- RNASE3 (ribonuclease A family member 3)
- MTHFR (methylenetetrahydrofolate reductase)
- IL10 (interleukin 10)
- IL23R (interleukin 23 receptor)
- GSTP1 (glutathione S-transferase pi 1)
- GSTT1 (glutathione S-transferase theta 1)
- SPINK5 (serine peptidase inhibitor Kazal type 5)
- CCL24 (C-C motif chemokine ligand 24)
- CCR3 (C-C motif chemokine receptor 3)
- HRNR (hornerin)
- TLR10 (toll like receptor 10)
- IL4R (interleukin 4 receptor)
- CD14 (CD14 molecule)
- IL3 (interleukin 3)
- SETDB2 (SET domain bifurcated histone lysine methyltransferase 2)
- SERPINE1 (serpin family E member 1)
- ACE (angiotensin I converting enzyme)
- IL12B (interleukin 12B)
- IFNLR1 (interferon lambda receptor 1)
- PXYLP1 (2-phosphoxylose phosphatase 1)
- KCNE4 (potassium voltage-gated channel subfamily E regulatory subunit 4)
- TLR9 (toll like receptor 9)
- FCGR3A (Fc gamma receptor IIIa)
- SCGB3A2 (secretoglobin family 3A member 2)
- HLA-DRB4 (major histocompatibility complex, class II, DR beta 4)
- GSTM1 (glutathione S-transferase mu 1)
- CCL5 (C-C motif chemokine ligand 5)
- IFNGR1 (interferon gamma receptor 1)
- TLR6 (toll like receptor 6)
- MAGI2 (membrane associated guanylate kinase, WW and PDZ domain containing 2)
- SFTPD (surfactant protein D)
- IL1A (interleukin 1 alpha)
- ADAM33 (ADAM metallopeptidase domain 33)
- CTLA4 (cytotoxic T-lymphocyte associated protein 4)
- TAP1 (transporter 1, ATP binding cassette subfamily B member)
- FCER1A (Fc epsilon receptor Ia)
- HNMT (histamine N-methyltransferase)
- IL4 (interleukin 4)
- SCGB1A1 (secretoglobin family 1A member 1)
- ADRB2 (adrenoceptor beta 2)
- RCBTB1 (RCC1 and BTB domain containing protein 1)
- PHF11 (PHD finger protein 11)
- HLA-DRB1 (major histocompatibility complex, class II, DR beta 1)
- RETREG1 (reticulophagy regulator 1)
- TAP2 (transporter 2, ATP binding cassette subfamily B member)
- EGR1 (early growth response 1)
- DPP10 (dipeptidyl peptidase like 10)
- IL5RA (interleukin 5 receptor subunit alpha)
- EBI3 (Epstein-Barr virus induced 3)
- GATA3 (GATA binding protein 3)
- MRPL4 (mitochondrial ribosomal protein L4)
- TLR1 (toll like receptor 1)
- SFTPA1 (surfactant protein A1)
- CYP2C19 (cytochrome P450 family 2 subfamily C member 19)
- TGFB1 (transforming growth factor beta 1)
- EPO (erythropoietin)
- IL1RN (interleukin 1 receptor antagonist)
- IL1R1 (interleukin 1 receptor type 1)
- IL17A (interleukin 17A)
- ICAM1 (intercellular adhesion molecule 1)
- TSLP (thymic stromal lymphopoietin)
- CRB1 (crumbs cell polarity complex component 1)
- PPP1R12B (protein phosphatase 1 regulatory subunit 12B)
- TLR2 (toll like receptor 2)
- NAT2 (N-acetyltransferase 2)
- YWHAB (tyrosine 3-monooxygenase/tryptophan 5-monooxygenase activation protein beta)
- AGT (angiotensinogen)
- TLR4 (toll like receptor 4)
- ELP1 (elongator acetyltransferase complex subunit 1)
- FOXP3 (forkhead box P3)
- CYP1A1 (cytochrome P450 family 1 subfamily A member 1)
- RIT2 (Ras like without CAAX 2)
- MS4A2 (membrane spanning 4-domains A2)
- HAVCR2 (hepatitis A virus cellular receptor 2)
- ORMDL3 (ORMDL sphingolipid biosynthesis regulator 3)
- IL1B (interleukin 1 beta)
- ABCB1 (ATP binding cassette subfamily B member 1)
- ENTPD1 (ectonucleoside triphosphate diphosphohydrolase 1)
- IRF5 (interferon regulatory factor 5)
- AOC1 (amine oxidase copper containing 1)
- FOXJ1 (forkhead box J1)
- PARP1 (poly(ADP-ribose) polymerase 1)
- FCGR2A (Fc gamma receptor IIa)
- FCGR1A (Fc gamma receptor Ia)
- IL13 (interleukin 13)
